Organism: Candida albicans SC5314
Source: Gene Ontology annotations
Aspect: molecular function
Evidence codes: IBA biological aspect of ancestor

Genes annotated directly (1):
- CAALFM_C500800CA (dioxygenase): enables, IBA

GO term: indoleamine 2,3-dioxygenase activity
Catalysis of the reaction: D-tryptophan + O2 = N-formyl-D-kynurenine.
Identifier: GO:0033754
Parent terms: is a oxidoreductase activity, acting on single donors with incorporation of molecular oxygen, incorporation of two atoms of oxygen
